Gene set: ZNF750 human tf ARCHS4 coexpression
Species: Homo sapiens
Database: Enrichr library ARCHS4 TFs Coexp
Set type: genes whose expression correlates most with the named gene across public RNA-seq samples
Resource: http://amp.pharm.mssm.edu/archs4

Genes (299):
A2ML1, AADACL2, AADACL3, ABCA12, ACSBG1, ADGRF4, ALDH3B2, ALOX12B, ALOX15B, ALOXE3, ALS2CL, ANXA8, ANXA8L1, AQP3, AQP5, ARHGEF34P, ARHGEF37, ARHGEF5, ASPRV1, ATG9B, ATP12A, AWAT1, AWAT2, BAIAP2, BARX2,
BNIPL, BPIFC, C15orf62, C1orf116, C5orf46, C6orf132, CALML3, CALML5, CAPN14, CAPNS2, CARD18, CASP14, CASZ1, CCL27, CD207, CDC42BPG, CDHR1, CDSN, CERS3, CH507-42P11.8, CIDEA, CLCA2, CLDN1, CLEC2A, CLTB,
CNFN, COL17A1, CRCT1, CRNN, CRYBG2, CST6, CSTA, CSTB, CTC-518B2.8, CTNNBIP1, CWH43, CXCL14, CYP4F22, CYSRT1, DGAT2L6, DMKN, DNASE1L2, DSC1, DSC2, DSC3, DSG1, DSG3, DSP, DUOX1, DUOXA1,
ECM1, EDN2, EHF, ELOVL3, EMP1, ENDOU, EPHX3, EPN3, EPPK1, EPS8L1, ESRP2, EVPL, FA2H, FABP9, FADS2, FAM25A, FGFBP1, FGFR3, FLG, FLG2, FOXN1, GBP6, GGT6, GJB2, GJB3,
GJB4, GJB5, GJB6, GLTP, GPR87, GRHL1, GRHL2, GRHL3, GSDMA, GSDMC, HAS3, HEPHL1, HOPX, HR, HS3ST6, IFFO2, IL20RB, IL34, IL36A, IL36G, IL36RN, IL37, IRF6, ITPKC, IVL,
JUP, KCNK7, KCTD11, KLF5, KLK10, KLK11, KLK13, KLK7, KLK8, KPLCE, KPRP, KRT1, KRT10, KRT13, KRT14, KRT16, KRT16P2, KRT16P3, KRT17, KRT2, KRT23, KRT25, KRT27, KRT28, KRT31,
KRT33A, KRT4, KRT5, KRT6A, KRT6B, KRT6C, KRT71, KRT74, KRT77, KRT78, KRT79, KRT80, KRTDAP, LAD1, LCE1A, LCE1B, LCE1C, LCE1E, LCE2A, LCE2B, LCE2C, LCE2D, LCE3D, LCE3E, LCE6A,
LGALS7, LGALS7B, LIPK, LIPM, LORICRIN, LY6D, LY6G6C, LYPD2, MAB21L4, MAL, MAP3K6, MPZL2, MUC15, MUC21, MUC4, NCCRP1, NECTIN1, NECTIN4, NHSL3, NPIPB7, NRARP, OSBPL2, OVOL1, PADI1, PAX9,
PERP, PGLYRP3, PGLYRP4, PI3, PKP1, PKP3, PLA2G2F, PLA2G4E, PLA2G4F, PLEKHN1, PM20D1, PNLIPRP3, POF1B, PPL, PPP1R13L, PROM2, PRSS22, PSAPL1, PSORS1C2, RAB25, RAET1L, RAPGEFL1, RARG, RDH12, RHCG,
RHOV, RIPK4, RNASE7, RNF39, RP11-1109M24.13, RP11-12A20.6, RPTN, S100A14, S100A7, S100A7A, SACK1B, SACK1C, SACK1G, SBSN, SCEL, SDC1, SDR16C5, SDR9C7, SEC14L6, SERPINA12, SERPINB12, SERPINB13, SERPINB3, SERPINB4, SERPINB5,
SFN, SH3RF2, SLC10A6, SLC39A2, SLURP1, SPINK5, SPINK7, SPINT1, SPNS2, SPRR1A, SPRR1B, SPRR2A, SPRR2B, SPRR2D, SPRR2E, SPRR2F, SPRR2G, SPRR3, SPRR4, ST6GALNAC2, SULT2B1, TACSTD2, TCHH, TFAP2C, TGM1,
TGM3, TGM5, THEM5, TINCR, TMEM184A, TMEM79, TMPRSS11A, TMPRSS11B, TMPRSS11D, TMPRSS11E, TMPRSS11F, TMPRSS13, TNS4, TP63, TPRG1, TRIM29, USH1G, VSIG10L, VSIG8, WFDC5, XG, XKRX, ZBTB7C, ZNF185
